microRNA set: Usp42
Species: Mus musculus
Database: miEAA, miRTarBase mature

microRNAs (1):
- mmu-miR-223-3p
